polyamine biosynthetic process
Saccharomyces cerevisiae S288C, Gene Ontology annotations

The chemical reactions and pathways resulting in the formation of polyamines, any organic compound containing two or more amino groups.

Identifier: GO:0006596
Synonyms: polyamine anabolism; polyamine biosynthesis; polyamine formation; polyamine synthesis
Parent terms: is a polyamine metabolic process; is a biogenic amine biosynthetic process
Child terms with annotated genes: spermine biosynthetic process (2); spermidine biosynthetic process (3); putrescine biosynthetic process (1)
Aspect: biological process
Evidence codes: IEA electronic annotation; RCA reviewed computational analysis

Genes annotated directly (4):
- SPE3 (spermidine synthase): involved in, IEA; RCA
- SPE4 (spermine synthase): involved in, IEA; RCA
- SPE1 (ornithine decarboxylase SPE1): involved in, IEA; RCA
- SPE2 (adenosylmethionine decarboxylase SPE2): involved in, RCA
